Organism: Homo sapiens
Source: ChEA3 tissue library, endocrine glands
Content: genes co-expressed with the factor in samples of this tissue

Co-expressed genes (300):
MTND2P30, MTCO3P35, RP11-1281K21.9, RP11-544H14.1, SPANXN2, RP1-63P18.2, AC013286.1, AC090283.3, RP11-14N4.1, RP11-34H11.6, PSAT1P2, H3P26, UBE2Q2P11, CEACAM16, RP4-687K1.2, RP11-447H19.4, AC005077.5, KRT19P4, RP11-60C6.8, RP11-529J17.1, RP11-63A23.2, AL138706.1, PCNPP5, AC073072.1, RP11-136C24.1,
RPE65, RP11-11M20.2, RP11-346J10.2, TOMM20P1, RP5-875H3.2, RP11-434H6.2, DPPA5P1, NXPE2P1, LY6D, CYCSP2, FSHB, RPL23AP90, PPP1R11P2, AL132640.1, RNF152P1, RPL21P54, AGPS-DT, NTSR2, RP11-214K3.5, REG3G, RPL27P12, RP5-1087E8.2, KB-1517D11.2, RP11-383J24.2, POM121L4P,
MTND5P33, MZT1P1, AC006946.12, RP11-386I14.2, LLNLF-18A12.1, GS1-115G20.2, RPS3P1, NIFKP2, AL121578.5, CDCA4P4, RP11-408I18.9, CXADRP2, RP11-641C17.3, RP11-38O23.3, RP11-317B7.2, RP5-1047A19.6, RPRML, DMRTC2, RP3-329A5.1, RP11-674I16.2, RPL23AP22, RP11-436M15.1, EVX1, SUMO2P14, RP11-493G17.4,
AC011999.1, ADH5P3, GCNT2P1, RP11-1072C15.1, RP11-115C21.4, RP11-575G13.3, CYB561A3, RPSAP22, EPHX1, RPS29P20, RP11-1236K1.8, RPL23AP36, SPINT3, RP11-84O12.3, FOXE3, AC022819.1, ADAM3B, FCF1P8, RP11-258C19.4, AC004870.5, MRPL51P2, C16orf78, RP11-712L6.8, COQ8A, PGR,
RPL23AP29, AC109344.1, HTR2B, AC016831.3, RP11-3B12.4, AC013470.8, WNT6, BANF1P1, RP11-480G3.1, RP11-108A14.2, ZNF444P1, CACYBPP3, AC015922.5, AKR1C6P, RP11-370I10.4, RP11-734C14.2, RP11-253I19.4, SPATA12, CTB-79E8.3, RP5-879K22.1, RP11-864J10.2, EIF4BP1, RP11-43P8.2, RP11-17P16.2, RP11-3B7.7,
TRAJ40, ALDH7A1P2, RP5-1053E7.3, RP11-556O9.3, RP4-714D9.4, UQCRHP3, C3, LL0XNC01-37G1.2, MTCO1P39, GRPEL2P2, BNIP3P35, RP11-787D11.1, AC008074.5, SHISA8, RP13-926M18.1, RP11-66N11.6, ADRA2B, RP11-524L6.4, SCD5, RP11-665E10.1, GTF2IP5, VN1R78P, OR1E1, MTATP6P22, TPD52L1,
RP11-368P15.2, RP11-310E22.6, RP11-834C11.12, FAM43B, RP11-178C3.6, OR11H4, OR51R1P, IFNA20P, APOE, MYO7A, XXBAC-BPG541D20.6, XXBAC-BCX360G3.2, XXBAC-BPG554J19.2, RP11-485B17.10, RP3-354J5.3, SUMO2P16, RP11-1166P10.6, CELA1, AOX1, CCDC182, GTF3AP2, AKR1B1, RP11-64K10.1, MTCO3P42, RP11-367O10.1,
PDZRN3, RPL12P9, RAPGEF4, CYP3A51P, RP3-412A9.12, QRFPR, YWHAQP6, FDX1P2, ABCB1, GOLGA5P1, CALR4P, TRAJ42, RPSAP26, RPL36AP48, RP11-763B22.11, RP11-98L5.4, AC008171.1, ASS1P2, BNIP3P22, NXPH1, EMILIN1, RP11-249L21.2, RP5-884C9.3, RP11-323A7.1, U82695.9,
KCNK3, CHCT1, RP6-191P20.3, CH17-262O2.2, AC018717.2, RP11-57B24.1, PNLIP, DNER, MTCO2P11, RPL21P109, CIAO2AP1, CCDC69, AC018892.9, DNAI3, MTRNR2L12, KRTAP19-8, RP11-6F2.3, MTRNR2L2, CTD-2183H9.7, TRIM6-TRIM34, CYCSP40, KRT18P23, RP11-927P21.9, TRGVB, AC138472.4,
RP11-375N9.2, SOX1, NFASC, RP11-753C18.8, OR1L6, RERG, KLF14, ATG12P2, SDC3, MTRNR2L8, RANP3, SREBF1, PRELID2P1, MTND5P40, BEND3P2, RP11-389C8.1, ZNF29P, BUB1B-PAK6, SHH, KCNQ1, MTRNR2L1, GS1-531I17.2, DDR2, MINAR1, VTN,
CAMK1, AC007551.2, AC121251.1, AF224669.3, SEBOX, RP11-116K4.1, RP4-609E1.2, SUGCT, AGGF1P6, PDE4DIPP1, AP2A1, PLCXD3, DDB1, PGM5, H2AP, RIMS2, HAO2, CSDC2, SERPINA5, ATP2B3, CTB-179I1.3, PDGFD, AC000041.10, CTD-2555K7.3, MS4A6E,
PITX3, RP11-263F14.3, MOXD1, KLHL4, MAGOH3P, PPP1R2C, C7, RP11-678G14.6, NDUFB4P9, RP11-416N13.1, RP11-132A1.6, SHC3, KCNK2, RP11-21M7.2, RBM22P3, SEPTIN4, RP11-26F2.2, RP11-1281K21.10, OR8S21P, DPRXP3, BABAM2, MEIS1, KCNJ5, WNT8A, HGF

Transcription factor: NEUROG3 (neurogenin 3)
